Organism: Homo sapiens
Source: Harmonizome dataset CORUM Protein Complexes
Set type: protein complex
Association: protein-protein complex associations from curated complexes
Measurement: association by literature curation

Genes (8):
- POLH (DNA polymerase eta)
- CHTF18 (chromosome transmission fidelity factor 18)
- RFC4 (replication factor C subunit 4)
- DSCC1 (DNA replication and sister chromatid cohesion 1)
- RFC3 (replication factor C subunit 3)
- RFC2 (replication factor C subunit 2)
- CHTF8 (chromosome transmission fidelity factor 8)
- RFC5 (replication factor C subunit 5)

Gene list: CTF18-cohesion-RFC-POLH complex
Link: http://mips.helmholtz-muenchen.de/genre/proj/corum/complexdetails.html?id=3070
